Regulator: GSC (goosecoid homeobox)
Species: Homo sapiens
Database: RegNetwork

Targets (5):
FOXA2, GSC2, SMAD1, SMAD2, SMAD3
